# PI-3K cascade:FGFR1 R-HSA-5654689

Organism: Homo sapiens
Source: Enrichr library Reactome 2022
Set type: genes taking part in a curated pathway
Resource: https://reactome.org/download-data

Genes (21):
FGF1, FGF10, FGF13, FGF17, FGF20, FGF22, FGF23, FGF3, FGF4, FGF5, FGF6, FGF8, FGF9, FGFR1, FRS2, GRB2, KL, PIGU, PIK3CA, PIK3R1, PTPN11
